GO term: cellular response to alcohol
Species: Danio rerio
Database: Gene Ontology annotations
Description: Any process that results in a change in state or activity of a cell (in terms of movement, secretion, enzyme production, gene expression, etc.) as a result of an alcohol stimulus.
Identifier: GO:0097306
Parent terms: is a response to alcohol; is a cellular response to oxygen-containing compound
Child terms with annotated genes: cellular response to ethanol (2); cellular response to prostaglandin E stimulus (2); cellular response to methanol (4); cellular response to forskolin (1)
Aspect: biological process
Evidence codes: IDA direct assay

Genes annotated directly (1):
- otx2b (orthodenticle homeobox 2b): acts upstream of or within, IDA PMID:17013923

Further genes annotated to more specific terms (9):
psmb1, ptger4b, cftr, ptger2b, entpd1, entpd2a.2, glra1, entpd2b, ache
